Organism: Homo sapiens
Source: miEAA, miRPathDB GO Molecular function mature

microRNAs (1):
hsa-miR-34a-5p

microRNA set: lithium ion binding
